Transcription factor: KLF15 (KLF transcription factor 15)
Species: Homo sapiens
Database: ChEA3 tissue library, skin
Content: genes co-expressed with the factor in samples of this tissue

Co-expressed genes (300):
FSCN1P1, RP11-703I16.3, EEF1DP6, RP11-214K3.25, KB-226F1.4, TP53TG3E, FZD9, RPL12P4, FRS3, CASTOR2, RP5-827C21.1, OR7E126P, FUZ, SLC60A2P1, RP11-680G24.4, KXD1, CDC42EP5, TAT, HTATSF1P1, GNPTAB, CTC1, RP11-507M3.1, PFN4, RNF122, RP11-43F13.1,
KRABD3, NTNG2, PPP1R27, KHDRBS2, TRIM41, SPATA4, RNASE10, IMPG2, RP11-820K3.2, RP4-569D19.5, DOK2, CDO1, SLC35E2A, USF1, SLC26A11, RP11-345J4.3, BBC3, LRRC4C, SIX3, KLHL30, DDX25, PRORSD1P, POMGNT1, SCUBE1, DMWD,
PKD2L2, PTPRS, SHROOM1, PAK5, FBXL17, HES7, HINT3, RPS2P45, CACNA1A, FBXW5, HSF4, RPL13, HMGN1P14, PPARA, NOL4, ZC2HC1C, CTD-2574D22.6, OAZ3, ACADS, ANKRD13D, CLPP, ARID3A, HNF1B, AMER3, CRB1,
RP11-350G24.2, TNFRSF10C, AC091493.1, CCNC, IDO2, TMC5, CDKL1, RP11-241F15.9, PCNX2, CACNA1E, KIAA0930, GIMAP1, H2AC21, ZNF688, PPM1N, ANO5, KAT8, SSBP4, H2BC26, FASTK, CAMK2B, RP11-392E22.9, SLC25A48, PEX10, HRG,
SULT1A1, EML3, CFAP157, HCN1, OR7D2, LLNLF-187D8.1, AMFR, CACNB3, HACL2, EMX2, VPS51, DPP9, LRRC37A, SLC35F1, BAP1, RP11-475C16.1, SCAND1, PDE11A, EYA1, U2AF1L4, NAXD, MZT2B, SDC3, PRCP, SIPA1,
SELENOH, ZNF333, MAN2B1, RPS3AP46, CTSF, SLITRK4, CCL16, AC012314.1, AC012314.2, AC012314.3, AC012314.4, AC012314.5, AC012314.6, PPP1R37, GDPGP1, LSM7, EMC10, MDGA2, ZXDA, H2AC25, BCL7C, ISOC2, DPP6, FOXB1, POPDC2,
SLC66A2P1, HAGHL, TRIM72, POMZP3, RP5-928E24.4, RP11-490H24.5, ZNF66, ERCC2, CELF5, GJD2, ZNF749, SLC26A4, RP11-340I6.6, RP11-193H5.9, NUBP2, SULT1C2, NICOL1, FGF12, SLC27A1, ZSWIM1, ARRB1, SHOX, STAG2, HIF3A, ARL6IP4,
FIS1, AC074141.3, PIN1, GCM1, MYO3B, WDR81, NANOGNB, GTF2IRD2B, SDHAF1, KLLN, LZTS1, FBLL1, KLHDC3, UBE2O, URM1, AC000367.1, RNF157, ADRB1, SUZ12P1, CLCN7, RPS27, XAB2, MAP3K15, CCDC9, TIMM13,
CCDC71, NSMF, FOXO4, BORCS8P1, MXD4, METRN, RP11-44M6.3, UCK1, CTD-2526A2.5, TMEM129, AMDHD2, RPL13A, RP11-19N8.6, ABHD17A, RP5-824H1.1, JTB, MRPL23, ATP5F1D, ITPK1, EFR3B, RP11-72J9.1, GRK6, RELL2, TMEM160, RP11-144A16.3,
TAMALIN, P2RY13, NEO1, MAP2K2, ADISSP, OSBPL9P5, AL050303.12, HDAC11, MAP3K11, CACNA1D, RSKR, IL12RB2, IL1RAPL1, HOXA5, QTRT1, SNX3P1X, FAM234B, ANTKMT, MLANA, GPSM3, RABL6, AC123900.2, EGLN2, MAF1, OR1AC1P,
CROCCP3, IGHV3-37, RP11-90P16.2, NCK2, HOXD3, ZNF652, YDJC, MIA2, ST3GAL4, GPM6B, ERBB3, MLST8, MEX3D, SNX12, DEFA8P, AC016700.6, AGPAT2, COMMD4, IRF4, LMO3, STARD3, TTYH2, RP11-496B10.1, RP13-324D24.1, PRYP4,
PRR7, RP11-27G13.4, TSPO, PCDHB1, PLP1, NOP53, RP11-492L8.1, MADCAM1, RP11-321E2.11, PRELID1, ARHGAP44, GTF3C5, RAB12, RP11-578F21.13, GPLD1, DEFA9P, VAT1, PLEKHO2, ECSIT, SCAP, CYTH3, IGHVII-30-1, IGHVII-33-1, RP1-199H16.6, RP11-303G3.10
